# monosaccharide transmembrane transporter activity

Organism: Mus musculus
Source: miEAA, miRPathDB GO Molecular function mature

microRNAs (2):
mmu-miR-141-3p, mmu-miR-200a-3p
